Hyperparathyroidism 4
Homo sapiens, Rat Genome Database disease ontology annotations

Identifier: DOID:9003143
Synonyms: HRPT4
Parent terms: is a Familial Isolated Hyperparathyroidism
Evidence codes: IAGP association of genotype and phenotype

Genes annotated directly (1):
- GCM2 (GCM transcription factor 2): IAGP from ClinVar; IAGP from OMIM; IAGP from ClinVar PMID:15728199; 5 more
